Organism: Homo sapiens
Source: Harmonizome dataset TargetScan Predicted Nonconserved microRNA Targets
Set type: microRNA
Association: target gene-microRNA associations predicted using nonconserved miRNA seed sequences
Measurement: association by computational motif search

Genes (427):
GRB14, CELA2B, HTR1D, SI, NDUFB6, NID2, MIP, MAP3K4, KLHL29, SMARCA4, CTBS, CPD, LAYN, IQCK, MCOLN2, TBC1D4, SLC66A1LP, ZNF365, NEDD9, VSX1, SANBR, SKA2, PCMTD1, ST6GALNAC5, OTOGL,
CELA2A, PDE1A, TCOF1, JCHAIN, UFD1, RPIA, SMIM7, MAGEA4, SRGN, RETSAT, PRDM10, TTC1, FSCB, SLC25A53, MKRN2, AZGP1, HDAC8, PSMC3IP, CCDC40, ANK2, PLCB4, STK25, KCNA1, FAM171B, LRRC8D,
GIMAP1-GIMAP5, KIRREL2, BTN3A3, MAGEA1, ARHGEF10L, GIMAP5, DYNC1LI1, KCNMB4, EDA2R, HAUS7, WDTC1, DDX28, FOSB, HOXA7, HPGDS, CIAPIN1, ESPNL, CLEC3A, EED, C15orf40, DNMBP, WFDC12, SFT2D3, RRP12, PPP1R15B,
POLD3, FHOD3, TMEM130, ARL4D, TMEM81, SLC66A2, ZNF69, B3GNT1, UBTD2, B3GNT3, MAGEA11, WNT5B, TCF12, MBOAT7, PBX3, NALCN, FABP2, TADA1, MTFR1L, TMEM212, ZNF589, CASP10, HERC6, CCDC77, NSF,
MAGI2, IDO2, STMN1, C17orf58, EXOC7, C10orf88, PRAMEF8, MRPL22, TCAIM, NEMP2, DRC9, EMILIN2, LY6D, DGKI, PAQR4, ANKDD1A, SLC35F1, TOR1AIP2, DGAT2, NIT1, FOSL2, SLC47A2, DDX21, SQOR, IGLON5,
ZNF18, PRLR, GMFG, TNFRSF9, GSG1, KRABD5, TTC13, TMEM9B, HLTF, ZNF710, TMTC3, SPRY3, ZFP30, ZNF579, RPL10, UBASH3B, RRP1B, PRRT1, TNK1, LZTS2, CDYL2, ZNF619, ZNF793, DPH3, MAEA,
ABLIM2, CEP43, TMX2, CHCHD6, FGF11, HOXD9, CDH23, MAP3K13, RFPL4B, LRIG1, UGT3A2, RAD9A, CALCRL, NSL1, ODF2L, HOOK3, YAF2, EHF, TRAK1, KDELR2, TMED5, E2F7, BRWD1, HRH2, SYNJ2BP,
BTN2A1, BTN2A2, EML6, TCL1B, ICOS, RNF169, YIF1B, NMT2, ZNF189, ACSS1, ABCA9, HEPACAM, TGM2, SLC25A23, SNX13, COG7, MEST, DLX2, TYW5, ANKRD54, AP5Z1, CFAP300, SCAMP3, C6orf132, ZNF276,
NKAIN1, ZNF235, TMEM139, TNFAIP3, CST9, GRAP, NDUFA5, BUB3, HKDC1, MEF2C, MERTK, VTA1, PRRG2, GATA2, IER5, COL19A1, SIRPB1, PRR3, COL6A5, PIM2, RSRC2, SLC25A46, NFATC2IP, PTK7, MS4A6A,
SLC7A5, CCDC89, NEMF, ZNF569, SLC38A11, PWWP2A, GRPEL2, DENND4C, TK1, C10orf90, RNF4, DDX18, THY1, SPOPL, ADGRB3, CBX2, PIGM, MTFR1, FAM90A1, FAM90A7, AKT2, MYB, BTF3L4, CCDC190, GASK1A,
GAN, HCFC2, ZZEF1, NWD1, TTC7A, MOB3A, PLCB3, MAPK11, PICK1, GRIK1, ADGRG5, MSX2, S1PR3, BDH2, RNF144B, KRT82, ITGAE, HUS1, ERC1, ZSCAN20, ARID4B, DACT1, DDX60L, CLDN14, ZNF611,
PLEKHH2, MSI2, HPS6, PATZ1, DNAJC15, ASXL2, TMEM26, RBM38, CYBRD1, PLPP4, GINS3, HELZ2, ADGRG7, TBC1D26, ZKSCAN3, CCNG1, SH3TC2, HSF5, CTNNB1, TRPC3, ARPIN, ZNRF2, TMEM47, SEMA4D, CPNE7,
MSRB2, TMEM106B, CATSPERT, ULK2, DBX2, MBD2, TAB2, GADL1, GGACT, SUB1, FSIP1, FSTL1, CES3, YPEL4, TPBG, ABI1, SOX30, ANP32E, TNIK, RCSD1, CFAP97, PREX1, TARS2, POLQ, NECTIN2,
JRKL, BNIP3, PASK, FIBCD1, ADO, OR51E1, WDR20, N4BP2L2, PATE2, CCDC174, NPC1, ACSL5, ENKUR, SRRD, FBXO10, VWA5A, ST6GALNAC6, PGRMC1, MRPS7, CCNY, ERCC6, FFAR3, ALDH8A1, ASPHD2, CCL2,
COLEC12, RASL10A, ZC3H14, MARCKSL1, MICALL2, INPP4B, GDA, BAHD1, BET1, MMD, ZDHHC5, JMJD6, TMEM65, TOMM70, IRF1, SHISA7, WDR89, GARIN1B, CLCN4, RP2, RAD51, TERF1, PCYOX1L, GRSF1, TNIP3,
HJURP, ASTN1, NAPG, WDHD1, CAST, TNFSF10, ELP5, PGAM4, GNPDA2, ZNF420, RELN, CDIPT, FCHSD1, PDGFC, CD44, GNG12, PPIF, PPP4R4, GOLGA5, PRC1, CBX3, TMEM232, ELL, GLG1, ZDHHC7,
ORC4, NLRP14, PGAM1, PRKACB, GNAL, YY2, RTL10, KRT9, POSTN, PITPNA, ANXA11, SMIM17, DIPK2B, RASGRF2, KRI1, ABHD15, FZD5, FASN, MINDY1, RNF217, BCL9, PARVG, MYLIP, PDGFRA, MSANTD2,
MED13, KBTBD3

Gene set: hsa-miR-3691-3p
Link: http://www.targetscan.org/cgi-bin/targetscan/vert_70/targetscan.cgi?mirg=hsa-miR-3691-3p
